Organism: Mus musculus (genes given as human orthologs)
Source: Harmonizome dataset MPO Gene-Phenotype Associations
Set type: phenotype
Association: gene-phenotype associations from phenotyping studies of knockout mice
Measurement: association by various assays depending on phenotype

Genes (350):
AHI1, CDO1, SOCS1, RDH8, L1CAM, CRYGC, UNC13B, MYO10, RORB, ZFP36, COL4A5, SCD, GNB3, ATP1B2, CPLX4, SEMA4A, MC5R, ROR2, FBLN1, PDC, CD36, LHFPL2, PXDN, SLC1A3, LAMB2,
E2F1, SLC16A8, SNAI2, LGR4, LAMA1, EDA, APOE, CLN8, RPGR, PDE6G, MIP, CNTNAP1, RDH12, MPP4, TRPC3, GNAT1, TDRD7, NR2E1, FGF10, PRPF3, CCDC66, TRAF3IP2, PDE6B, SLC4A3, GJA10,
RB1, SH3BP2, OPN1LW, SSTR1, PRSS56, MFRP, PEX1, CNGB1, XPC, THRB, CRX, ROCK2, BTD, BMPR1B, CNGB3, AIPL1, UNC119, OAT, ASIC3, NEUROD1, LBR, ADAM17, CACNA1F, NTRK2, DST,
CCR7, GUCA1A, RP1L1, LARGE1, CLCN2, XRCC5, OPN4, VAV2, LTBP3, RDH13, RGR, PLAT, DDIT4, ERCC8, MT-ND6, OPN1SW, MMP9, HOXB2, FSCN2, CNGA3, ASIC2, GNPTAB, INS, RDH11, ADRB2,
EHD1, F3, NDUFS4, GNAT2, BBS2, PPT1, CLDN11, LCA5, CHRNB2, FOXN4, GRIN3A, CDKN1B, PRPH2, NPHP4, GUCA1B, MAP3K14, RDH5, ALMS1, FOXP3, OPA3, ROCK1, ACTA2, EGFLAM, CPLX3, IRX6,
RBP1, ABCA4, ERCC6, TGFA, DSG3, DMD, GUCY1A1, MAP1B, RGS9, PROM1, COL1A1, FOXE3, RGS7, LPCAT1, FOS, SCN8A, KIDINS220, SH3PXD2B, RBP3, RD3, SOD1, SOAT1, SLC4A7, NIPBL, BMP4,
USH1C, PSIP1, CYP7A1, NR2E3, FOXN1, SAXO6, SPARC, TENM2, IL4, RP1, STRA6, BBS1, CLCN3, TSPAN12, FES, NOS3, KMT2E, PLA2G6, CDHR1, MAGED1, VSX1, AP3B1, ID3, AQP4, PAX6,
RBP4, SV2B, PDE6A, AGTPBP1, MYOC, KCNJ10, POMGNT1, TGFB1, GNAO1, BEST2, CSF1, FAS, CFH, IL6ST, VEGFA, BHLHE23, SYNE1, SELE, DNASE2B, DAG1, PDGFRB, ELOVL4, SFTPC, PFDN5, GJA8,
SLC17A7, CLN5, PPIA, HEXA, SAG, USH2A, RGPD1, PLIN2, TMEM79, GLRA3, TRPC6, GRID2, RPL24, FGF9, GUCY2F, RCVRN, LRAT, SPNS2, CEBPE, PLG, ATF4, GLRA1, COL4A1, TOM1L2, TTPA,
CDKN1C, OTX2, XCL1, LIMK2, FIGN, CRB1, RLBP1, NXNL1, RAD23B, C1QTNF5, DRD1, ZNF274, FASLG, GFRA2, CHD7, NAGLU, GABRR1, AIFM1, GRK1, LMX1B, RELN, DSCAM, CABP4, DAB1, FAM20C,
HR, NTN4, KCNA1, ADGRV1, RGS11, NGFR, PHOX2B, GNGT1, LEPR, BFSP2, MERTK, KL, DNAJC5, UCHL3, SORT1, TRPM1, PLCB4, OSTM1, UBE3B, ELMOD1, IL18, BEST1, MYO6, PDE6C, ROM1,
OPA1, RPGRIP1, CEP290, CHRNA3, ERC2, ATP8A2, CBS, ORAI1, ATOH7, BMAL1, CACNB4, NRL, LUM, WHRN, SLC6A6, BARHL2, MUC5AC, MYH9, TRPC7, ADORA3, RGS9BP, GPR179, ADORA2A, FZD4, TP73,
CCND1, GRM6, THBS1, CDKN2A, TULP1, TSHR, CRHR1, EPAS1, NYX, DRD4, CTSD, ICAM1, NRTN, CACNA2D4, INHBB, CTNNB1, CRYAA, PANK2, NFKBIZ, RS1, CERKL, CHM, NXNL2, EGR1, TUB,
RHO, ITGB2, CSTB, SELP, HAPLN2, BBS4, CAMP, TYR, GUCY2D, FOXC1, C3, RPE65, GLRX2, IDNK, GRIP1, CISD2, AIRE, CDKL5, CDH23, PLTP, MITF, MAF, CTNS, ATF2, POU4F2

Gene list: abnormal eye physiology
A functional anomaly of the eye. (Human Phenotype Ontology, HP_0012373)
Link: http://www.informatics.jax.org/searches/Phat.cgi?id=MP:0005253
